Organism: Drosophila melanogaster
Source: FlyBase gene groups

Members (5):
- tRNA:Pro-TGG-1-1 (transfer RNA:Proline-TGG 1-1)
- tRNA:Pro-TGG-1-2 (transfer RNA:Proline-TGG 1-2)
- tRNA:Pro-TGG-1-3 (transfer RNA:Proline-TGG 1-3)
- tRNA:Pro-TGG-1-4 (transfer RNA:Proline-TGG 1-4)
- tRNA:Pro-TGG-1-5 (transfer RNA:Proline-TGG 1-5)

Gene group: Cytosolic proline-tgg transfer rnas (TRNA-C-PRO-TGG)
Identifier: FBgg0000444
Parent terms: subgroup of Cytosolic proline transfer rnas (TRNA-C-PRO)
